Organism: Homo sapiens
Source: DGIdb

Targets (5):
- AR (androgen receptor): DTC
- ESR1 (estrogen receptor 1): TEND, TdgClinicalTrial
- PGR (progesterone receptor): agonist; ChEMBL, TEND, TTD, TdgClinicalTrial
- TRPC3 (transient receptor potential cation channel subfamily C member 3): blocker; GuideToPharmacology
- TRPC6 (transient receptor potential cation channel subfamily C member 6): blocker; GuideToPharmacology

Compound: NORGESTIMATE
